G60145BJ
Homo sapiens, Enrichr library GlyGen Glycosylated Proteins 2022

Set type: proteins carrying a glycan
Resource: https://www.glygen.org/

Genes (37):
- APOD (apolipoprotein D)
- ATRN (attractin)
- C3 (complement C3)
- CALR (calreticulin)
- CASR (calcium sensing receptor)
- CD4 (CD4 molecule)
- CSN1S1 (casein alpha s1)
- DCN (decorin)
- FKBP10 (FKBP prolyl isomerase 10)
- FN1 (fibronectin 1)
- GAA (alpha glucosidase)
- H6PD (hexose-6-phosphate dehydrogenase/glucose 1-dehydrogenase)
- HP (haptoglobin)
- IFNG (interferon gamma)
- LTBP1 (latent transforming growth factor beta binding protein 1)
- LTF (lactotransferrin)
- MMP9 (matrix metallopeptidase 9)
- MMRN1 (multimerin 1)
- MUC1 (mucin 1, cell surface associated)
- MUC4 (mucin 4, cell surface associated)
- NBR1 (NBR1 autophagy cargo receptor)
- NCLN (nicalin)
- PIGR (polymeric immunoglobulin receptor)
- PLOD1 (procollagen-lysine,2-oxoglutarate 5-dioxygenase 1)
- POSTN (periostin)
- PSAP (prosaposin)
- PTPRC (protein tyrosine phosphatase receptor type C)
- RHO (rhodopsin)
- SAP30 (Sin3A associated protein 30)
- SCGB2A2 (secretoglobin family 2A member 2)
- SERPINH1 (serpin family H member 1)
- SSR2 (signal sequence receptor subunit 2)
- STAB1 (stabilin 1)
- TF (transferrin)
- TMEM106B (transmembrane protein 106B)
- UMOD (uromodulin)
- ZP3 (zona pellucida glycoprotein 3)
